Organism: Homo sapiens
Source: Rat Genome Database disease ontology annotations
Evidence codes: IAGP association of genotype and phenotype; ISS sequence or structural similarity

Genes annotated directly (1):
- ATF6 (activating transcription factor 6): IAGP from ClinVar; IAGP from OMIM; IAGP from ClinVar PMID:25741868; 4 more

Disease: achromatopsia 7
An achromatopsia that has material basis in homozygous or compound heterozygous mutation in the ATF6 gene on chromosome 1q23.
Identifier: DOID:0110009
Synonyms: ACHM7; ATF6-related condition; ATF6-RELATED DISORDERS
Parent terms: is a autosomal recessive disease; is a achromatopsia
